Structure: R4L_hyp
Species: Caenorhabditis elegans
Database: WormBase anatomy annotations
Description: male tail seam cell, R4 left.
Identifier: WBbt:0008049
Parent terms: is a R4_hyp

Genes expressed here (1):
- lin-29 (C2H2-type domain-containing protein;Zinc finger transcription factor lin-29): WBPaper00003403
